Gene list: CEBPD
Organism: Homo sapiens
Source: Harmonizome dataset ENCODE Transcription Factor Targets (part 1 of 4)
Set type: transcription factor
Association: target gene-transcription factor associations by binding of transcription factor near transcription start site of gene
Measurement: transcription factor DNA-binding by ChIP-seq
CCAAT/enhancer binding protein (C/EBP), delta. The protein encoded by this intronless gene is a bZIP transcription factor which can bind as a homodimer to certain DNA regulatory regions. It can also form heterodimers with the related protein CEBP-alpha. The encoded protein is important in the regulation of genes involved in immune and inflammatory responses, and may be involved in the regulation of genes associated with activation and/or differentiation of macrophages. The cytogenetic location of this locus has been reported as both 8p11 and 8q11. [provided by RefSeq, Sep 2010] (NCBI Entrez Gene Database, 1052)
Link: http://www.ncbi.nlm.nih.gov/gene/1052

Genes (10704):
A1BG, A1BG-AS1, A2M, AAA1, AAAS, AACS, AADAT, AAGAB, AAK1, AAMDC, AAMP, AANAT, AAR2, AARS1, AARS2, AARSD1, AASDH, AASDHPPT, AATF, ABAT, ABCA1, ABCA11P, ABCA15P, ABCA5, ABCA6,
ABCA7, ABCB10, ABCB4, ABCB6, ABCB8, ABCB9, ABCC1, ABCC10, ABCC3, ABCC5, ABCD1, ABCD3, ABCD4, ABCE1, ABCF2, ABCF3, ABCG5, ABCG8, ABHD1, ABHD10, ABHD11, ABHD12, ABHD13, ABHD14A, ABHD14A-ACY1,
ABHD14B, ABHD15, ABHD17A, ABHD17B, ABHD18, ABHD2, ABHD3, ABHD4, ABHD5, ABHD6, ABHD8, ABI1, ABI2, ABITRAM, ABL1, ABL2, ABLIM2, ABRAXAS1, ABRAXAS2, ABT1, ABTB1, ABTB2, ABTB3, ACAA1, ACAA2,
ACACA, ACAD10, ACAD11, ACAD8, ACAD9, ACADM, ACADS, ACADSB, ACADVL, ACAP2, ACAP3, ACAT1, ACAT2, ACBD3, ACBD4, ACBD5, ACBD6, ACD, ACER2, ACER3, ACIN1, ACLY, ACO1, ACOT1, ACOT13,
ACOT2, ACOT7, ACOT8, ACOX1, ACOX2, ACOX3, ACP1, ACP2, ACP6, ACSF2, ACSF3, ACSL3, ACSL4, ACSL5, ACSM4, ACSM5, ACSS2, ACSS3, ACTA2, ACTB, ACTG1, ACTL6A, ACTMAP, ACTN1, ACTN3,
ACTN4, ACTR1A, ACTR1B, ACTR2, ACTR3, ACTR3B, ACTR3C, ACTR5, ACTR6, ACTR8, ACVR1, ACVR1C, ACVR2A, ACVR2B, ACVRL1, ACY1, ACYP1, ACYP2, ADA, ADAM10, ADAM15, ADAM17, ADAM22, ADAM28, ADAM8,
ADAM9, ADAMTS3, ADAMTSL5, ADAP1, ADAR, ADARB1, ADAT1, ADAT2, ADAT3, ADCK1, ADCK2, ADCK5, ADCY10, ADCY6, ADCY9, ADD1, ADD3, ADGRA3, ADGRD1, ADGRE3, ADGRF3, ADGRG3, ADGRG6, ADGRL1, ADGRL2,
ADH5, ADH6, ADHFE1, ADI1, ADIPOR1, ADIPOR2, ADISSP, ADK, ADM, ADM2, ADNP, ADNP2, ADO, ADORA2B, ADPGK, ADPRM, ADPRS, ADRA2C, ADRM1, ADSL, ADSS1, ADSS2, ADTRP, AEBP2, AEN,
AFAP1, AFAP1L1, AFDN, AFDN-DT, AFF1, AFF4, AFG1L, AFG2B, AFG3L1P, AFG3L2, AFMID, AFTPH, AGA, AGAP1, AGAP3, AGBL2, AGBL3, AGBL5, AGFG1, AGFG2, AGGF1, AGK, AGL, AGMAT, AGO1,
AGO2, AGO3, AGPAT1, AGPAT3, AGPAT5, AGPS, AGRN, AGT, AGTRAP, AGXT, AHCTF1, AHCY, AHCYL1, AHCYL2, AHDC1, AHI1, AHI1-DT, AHNAK, AHNAK2, AHR, AHSA1, AHSA2P, AHSG, AICDA, AIDA,
AIFM1, AIFM2, AIFM3, AIG1, AIMP1, AIMP2, AIP, AIRIM, AJM1, AJUBA, AK1, AK2, AK3, AK4, AK7, AK8, AKAP1, AKAP10, AKAP13, AKAP17A, AKAP5, AKAP7, AKAP8, AKAP8L, AKAP9,
AKIP1, AKIRIN1, AKIRIN2, AKR1A1, AKR1B1, AKR1C1, AKR7A2, AKT1S1, AKT2, AKTIP, ALAD, ALAS1, ALB, ALCAM, ALDH16A1, ALDH18A1, ALDH1B1, ALDH1L1, ALDH2, ALDH3A1, ALDH3A2, ALDH3B1, ALDH4A1, ALDH5A1, ALDH7A1,
ALDH9A1, ALDOA, ALDOC, ALG1, ALG10, ALG10B, ALG11, ALG12, ALG13, ALG1L1P, ALG2, ALG3, ALG5, ALG6, ALG8, ALG9, ALKBH1, ALKBH2, ALKBH3, ALKBH4, ALKBH5, ALKBH7, ALKBH8, ALMS1, ALOXE3,
ALS2, ALYREF, AMACR, AMBP, AMD1, AMDHD1, AMDHD2, AMER1, AMER3, AMFR, AMN, AMN1, AMOTL2, AMPD2, AMT, AMZ2, AMZ2P1, ANAPC1, ANAPC10, ANAPC11, ANAPC13, ANAPC15, ANAPC16, ANAPC2, ANAPC4,
ANAPC5, ANAPC7, ANG, ANGEL1, ANGEL2, ANGPTL4, ANGPTL6, ANGPTL8, ANKAR, ANKEF1, ANKFY1, ANKHD1, ANKHD1-EIF4EBP3, ANKIB1, ANKLE2, ANKMY2, ANKRA2, ANKRD1, ANKRD10, ANKRD11, ANKRD12, ANKRD13A, ANKRD13B, ANKRD13C, ANKRD13C-DT,
ANKRD13D, ANKRD16, ANKRD17, ANKRD18A, ANKRD24, ANKRD26, ANKRD27, ANKRD28, ANKRD30BL, ANKRD36, ANKRD36B, ANKRD37, ANKRD39, ANKRD40, ANKRD42, ANKRD44, ANKRD45, ANKRD46, ANKRD50, ANKRD52, ANKRD54, ANKRD65, ANKRD9, ANKS1A, ANKS3,
ANKS6, ANKZF1, ANLN, ANO6, ANP32A, ANP32B, ANP32E, ANPEP, ANTKMT, ANXA11, ANXA2, ANXA2R, ANXA4, ANXA5, ANXA6, ANXA7, ANXA9, AOC4P, AOPEP, AP1AR, AP1B1, AP1G1, AP1G2, AP1M1, AP1S1,
AP1S3, AP2A1, AP2A2, AP2B1, AP2M1, AP2S1, AP3B1, AP3D1, AP3M1, AP3M2, AP3S1, AP3S2, AP4B1, AP4E1, AP4M1, AP4S1, AP5M1, AP5S1, AP5Z1, APAF1, APBA3, APBB2, APBB3, APC, APCDD1,
APEH, APEX1, APH1A, API5, APIP, APLF, APLP2, APMAP, APOA1, APOA2, APOA5, APOB, APOBEC3C, APOBEC3D, APOBEC3F, APOBEC3G, APOC1, APOC1P1, APOC2, APOC3, APOE, APOH, APOL1, APOL2, APOL6,
APOLD1, APOM, APP, APPBP2, APPL1, APPL2, APRT, AQP10, AQP11, AQP8, AQR, ARAP1, ARAP3, ARB2A, ARCN1, AREL1, ARF1, ARF3, ARF4, ARF5, ARF6, ARFGAP1, ARFGAP2, ARFGAP3, ARFGEF2,
ARFGEF3, ARFIP1, ARFIP2, ARFRP1, ARGFXP2, ARGLU1, ARHGAP1, ARHGAP11A, ARHGAP11B, ARHGAP12, ARHGAP17, ARHGAP18, ARHGAP19, ARHGAP19-SLIT1, ARHGAP21, ARHGAP24, ARHGAP26, ARHGAP27, ARHGAP29, ARHGAP33, ARHGAP4, ARHGAP40, ARHGAP45, ARHGAP5, ARHGAP5-AS1,
ARHGDIA, ARHGEF1, ARHGEF11, ARHGEF12, ARHGEF16, ARHGEF17, ARHGEF18, ARHGEF2, ARHGEF25, ARHGEF26, ARHGEF26-AS1, ARHGEF28, ARHGEF3, ARHGEF39, ARHGEF40, ARID1A, ARID1B, ARID2, ARID3A, ARID3B, ARID4A, ARID4B, ARID5A, ARIH1, ARIH2,
ARIH2OS, ARL1, ARL13B, ARL14EP, ARL15, ARL16, ARL2, ARL2-SNX15, ARL2BP, ARL3, ARL4A, ARL4D, ARL5A, ARL5B, ARL6IP1, ARL6IP4, ARL6IP6, ARL8A, ARL8B, ARMC1, ARMC10, ARMC12, ARMC2, ARMC5, ARMC6,
ARMC7, ARMC8, ARMC9, ARMCX3, ARMH1, ARMH3, ARNT, ARPC1A, ARPC1B, ARPC2, ARPC3, ARPC4, ARPC4-TTLL3, ARPC5, ARPC5L, ARPP19, ARRB1, ARRB2, ARRDC1, ARRDC1-AS1, ARRDC2, ARRDC3, ARRDC4, ARRDC5, ARSA,
ARSB, ARSD, ARSK, ART4, ART5, ARV1, ARVCF, AS3MT, ASAH1, ASAH2, ASAH2B, ASAP1, ASAP3, ASB1, ASB13, ASB15, ASB16-AS1, ASB3, ASB6, ASB7, ASB8, ASB9, ASB9P1, ASCC1, ASCC3,
ASCL2, ASF1A, ASF1B, ASGR1, ASGR2, ASH1L, ASH2L, ASIC1, ASIC4, ASL, ASNS, ASNSD1, ASPDH, ASPH, ASPHD1, ASPSCR1, ASS1, ASXL1, ASXL2, ATAD1, ATAD2, ATAD2B, ATAD3A, ATAD3B, ATE1,
ATF1, ATF2, ATF4, ATF5, ATF6, ATF6B, ATF7, ATF7IP2, ATG10, ATG12, ATG13, ATG14, ATG16L1, ATG16L2, ATG2A, ATG2B, ATG3, ATG4B, ATG4C, ATG4D, ATG5, ATG7, ATG9A, ATIC, ATL1,
ATL2, ATM, ATMIN, ATOSA, ATOX1, ATP11A, ATP11B, ATP13A1, ATP1A1, ATP1B1, ATP1B2, ATP1B3, ATP23, ATP2A2, ATP2B2, ATP2C1, ATP5F1A, ATP5F1B, ATP5F1C, ATP5F1D, ATP5F1E, ATP5IF1, ATP5MC1, ATP5MC2, ATP5MC3,
ATP5ME, ATP5MF, ATP5MF-PTCD1, ATP5MGL, ATP5MJ, ATP5MK, ATP5PB, ATP5PD, ATP5PF, ATP5PO, ATP6AP1, ATP6V0A1, ATP6V0A2, ATP6V0B, ATP6V0C, ATP6V0D1, ATP6V0E1, ATP6V0E2, ATP6V1A, ATP6V1B2, ATP6V1C1, ATP6V1D, ATP6V1E1, ATP6V1F, ATP6V1G1,
ATP6V1G2, ATP6V1H, ATP7A, ATP7B, ATP8A1, ATP8A2, ATP8B1, ATP8B3, ATP9B, ATPAF1, ATPSCKMT, ATR, ATRAID, ATRIP, ATRN, ATRX, ATXN1, ATXN10, ATXN1L, ATXN2, ATXN2L, ATXN3, ATXN7, ATXN7L1, ATXN7L2,
ATXN7L3, ATXN7L3B, AUNIP, AUP1, AURKA, AURKAIP1, AURKB, AVEN, AVL9, AVPI1, AXIN1, AXIN2, AXL, AZGP1, AZI2, AZIN1, AZIN2, B2M, B3GALNT2, B3GALT4, B3GALT6, B3GAT3, B3GLCT, B3GNT1, B3GNT2,
B3GNT3, B3GNT8, B3GNT9, B4GALNT4, B4GALT1, B4GALT2, B4GALT3, B4GALT4, B4GALT5, B4GALT6, B4GALT7, B9D1, B9D2, BABAM2, BACC1, BAD, BAG1, BAG2, BAG3, BAG4, BAG5, BAGE, BAGE2, BAGE3, BAGE4,
BAGE5, BAHD1, BAIAP2, BAIAP2L1, BAIAP3, BAMBI, BANF1, BANP, BAP1, BARD1, BATF2, BAX, BAZ1A, BAZ1B, BAZ2A, BAZ2B, BBC3, BBLN, BBOF1, BBS1, BBS10, BBS2, BBS4, BBS5, BBS7,
BBS9, BCAM, BCAP29, BCAP31, BCAR1, BCAS2, BCAS3, BCAS4, BCAT1, BCAT2, BCCIP, BCDIN3D, BCKDHA, BCKDHB, BCKDK, BCL10, BCL2L1, BCL2L11, BCL2L12, BCL2L13, BCL2L2, BCL2L2-PABPN1, BCL3, BCL6, BCL7A,
BCL7B, BCL7C, BCL9L, BCLAF1, BCOR, BCR, BCS1L, BDH1, BDNF-AS, BDP1, BECN1, BEND3, BEST1, BET1L, BFAR, BHLHE40, BHLHE41, BHMT2, BICC1, BICD2, BICRA, BID, BIRC2, BIRC5, BIRC6,
BIVM, BKGD, BLCAP, BLM, BLMH, BLOC1S1, BLOC1S1-RDH5, BLOC1S2, BLOC1S3, BLOC1S5, BLOC1S5-TXNDC5, BLOC1S6, BLTP2, BLTP3A, BLTP3B, BLVRA, BLVRB, BMAL2, BMI1, BMP1, BMP2K, BMP4, BMPR1A, BMPR2, BMS1,
BMS1P1, BMS1P4, BNIP1, BNIP2, BNIP3, BNIP3L, BOD1L1, BOK, BOK-AS1, BOLA2, BOLA2B, BOLA3, BOLA3-DT, BOP1, BORA, BORCS5, BORCS7, BORCS7-ASMT, BORCS8, BORCS8-MEF2B, BPGM, BPHL, BPIFB2, BPNT1, BPNT2,
BPTF, BRAF, BRAP, BRAT1, BRCA1, BRCA2, BRCC3, BRD10, BRD3, BRD3OS, BRD7, BRD8, BRD9, BRF1, BRF2, BRI3, BRI3BP, BRICD5, BRIP1, BRIX1, BRK1, BRME1, BRMS1, BRMS1L, BROX,
BRPF1, BRPF3, BRWD1, BRWD1-AS1, BRWD3, BSDC1, BSG, BSN, BSN-DT, BST2, BTAF1, BTBD1, BTBD10, BTBD19, BTBD2, BTBD3, BTBD7, BTBD9, BTD, BTF3, BTF3L4, BTG1, BTG2, BTG3, BTN1A1,
BTRC, BUB1, BUB3, BUD13, BUD23, BUD31, BYSL, BZW1, BZW2, C10orf71, C10orf88, C10orf95, C11orf21, C11orf24, C11ORF48, C11orf58, C11orf65, C11orf68, C11orf71, C11orf91, C12orf43, C12orf57, C12orf60, C14orf119, C14orf93,
C15orf40, C15orf61, C16orf46, C16orf89, C16orf95, C17orf100, C17orf58, C17orf75, C18ORF21, C18orf32, C19orf12, C19orf25, C19orf33, C19orf44, C19orf47, C19orf48P, C19orf53, C19orf73, C1D, C1GALT1, C1GALT1C1, C1orf115, C1orf122, C1orf159, C1orf174,
C1orf220, C1orf35, C1orf50, C1orf52, C1orf53, C1orf56, C1orf74, C1QBP, C1QL1, C1RL, C1RL-AS1, C20orf144, C20orf203, C20orf204, C21orf58, C21orf91, C22orf23, C22orf39, C22orf46P, C2CD2, C2CD2L, C2CD3, C2CD5, C2orf15, C2orf42,
C2orf66, C2orf68, C2orf69, C2orf72, C2orf76, C3, C3orf18, C3orf36, C3orf38, C4BPA, C4orf33, C4orf46, C5, C5AR2, C5orf15, C5orf22, C5orf24, C5orf34, C5orf63, C6orf120, C6orf52, C6orf62, C7orf25, C8G, C8orf33,
C8orf44, C8orf44-SGK3, C8orf58, C8orf76, C8orf82, C9orf163, C9orf40, C9orf43, C9orf78, C9orf85, CA1, CA11, CA14, CA5A, CA5BP1, CA8, CAAP1, CAB39, CAB39L, CABIN1, CABLES1, CABLES2, CACFD1, CACNB1, CACNB3,
CACTIN, CACUL1, CACYBP, CADM1, CADM4, CADPS2, CAGE1, CAHM, CALCOCO1, CALCOCO2, CALM1, CALM2, CALM3, CALN1, CALR, CALR3, CALU, CAMK1, CAMK2D, CAMK2G, CAMK2N1, CAMK2N2, CAMKK1, CAMKK2, CAMKMT,
CAMSAP1, CAMSAP2, CAMSAP3, CAMTA1, CAMTA2, CAND1, CANT1, CANX, CAP1, CAP2, CAPN1, CAPN10, CAPN15, CAPN5, CAPN7, CAPNS1, CAPRIN1, CAPRIN2, CAPS2, CAPZA1, CAPZA2, CAPZB, CARD10, CARD16, CARD19,
CARD9, CARF, CARHSP1, CARINH, CARM1, CARMIL1, CARMIL3, CARNMT1, CARS1, CARS2, CASC2, CASC3, CASD1, CASK, CASKIN2, CASP10, CASP2, CASP3, CASP6, CASP7, CASP8, CASP9, CASS4, CAST, CASTOR1,
CASTOR2, CASTOR3P, CAT, CATIP, CATSPER2P1, CATSPERD, CATSPERZ, CAVIN1, CBFA2T2, CBFA2T3, CBFB, CBL, CBLB, CBLL1, CBLN3, CBR4, CBS, CBX1, CBX2, CBX3, CBX3P2, CBX4, CBX5, CBX6, CBX8,
CBY1, CC2D1A, CC2D1B, CCAR1, CCAR2, CCDC102A, CCDC102B, CCDC106, CCDC107, CCDC110, CCDC112, CCDC117, CCDC12, CCDC121, CCDC124, CCDC126, CCDC127, CCDC134, CCDC136, CCDC137, CCDC138, CCDC14, CCDC142, CCDC146, CCDC148,
CCDC15, CCDC150, CCDC157, CCDC159, CCDC163, CCDC167, CCDC170, CCDC171, CCDC174, CCDC18, CCDC180, CCDC183, CCDC186, CCDC24, CCDC25, CCDC28A, CCDC32, CCDC34, CCDC38, CCDC40, CCDC42, CCDC43, CCDC47, CCDC50, CCDC51,
CCDC57, CCDC59, CCDC6, CCDC61, CCDC62, CCDC66, CCDC68, CCDC69, CCDC7, CCDC71L, CCDC77, CCDC78, CCDC8, CCDC82, CCDC83, CCDC85B, CCDC85C, CCDC86, CCDC87, CCDC88A, CCDC88C, CCDC9, CCDC90B, CCDC92, CCDC93,
CCDC97, CCL15, CCL16, CCL20, CCM2, CCN1, CCN2, CCNA2, CCNB1, CCNB2, CCNC, CCND1, CCND2, CCND3, CCNDBP1, CCNE2, CCNF, CCNG1, CCNG2, CCNH, CCNI, CCNJ, CCNJL, CCNK, CCNL1,
CCNL2, CCNP, CCNQ, CCNT1, CCNT2, CCNYL1, CCP110, CCPG1, CCR4, CCRL2, CCS, CCSAP, CCSER2, CCT2, CCT3, CCT4, CCT5, CCT6A, CCT6A3P, CCT6B, CCT7, CCT8, CD164, CD248, CD276,
CD2AP, CD2BP2, CD302, CD320, CD33, CD46, CD55, CD58, CD59, CD63, CD68, CD69, CD7, CD74, CD8A, CD99P1, CDADC1, CDAN1, CDC123, CDC14A, CDC16, CDC20, CDC25B, CDC25C, CDC26,
CDC27, CDC34, CDC37, CDC37L1, CDC40, CDC42, CDC42BPA, CDC42BPB, CDC42BPG, CDC42EP1, CDC42EP2, CDC42EP4, CDC42SE1, CDC42SE2, CDC45, CDC50A, CDC5L, CDC6, CDC7, CDC73, CDCA2, CDCA3, CDCA4, CDCA5, CDCA7,
CDCA8, CDCP2, CDH17, CDH2, CDH24, CDIP1, CDIPT, CDK10, CDK11A, CDK11B, CDK12, CDK13, CDK17, CDK18, CDK19, CDK2, CDK2AP1, CDK2AP2, CDK4, CDK5, CDK5R1, CDK5RAP1, CDK5RAP3, CDK6, CDK9,
CDKAL1, CDKL1, CDKL4, CDKN1A, CDKN1B, CDKN2AIP, CDKN2B, CDKN2C, CDKN2D, CDKN3, CDNF, CDON, CDPF1, CDR2, CDS1, CDS2, CDT1, CDV3, CEACAM1, CEBPA, CEBPB, CEBPD, CEBPE, CEBPG, CEBPZ,
CEL, CELA2A, CELA3A, CELF1, CELF3, CELF5, CELSR3, CEMIP, CEMIP2, CEMP1, CENATAC, CENPB, CENPBD1P, CENPC, CENPF, CENPH, CENPI, CENPK, CENPL, CENPM, CENPN, CENPO, CENPP, CENPQ, CENPS,
CENPS-CORT, CENPT, CENPU, CENPV, CENPW, CEP104, CEP112, CEP120, CEP131, CEP135, CEP162, CEP164, CEP170, CEP170B, CEP19, CEP192, CEP20, CEP250, CEP295, CEP350, CEP43, CEP55, CEP57, CEP57L1, CEP63,
CEP68, CEP70, CEP72, CEP76, CEP78, CEP85, CEP85L, CEP95, CEPT1, CERCAM, CERK, CERS2, CERS4, CERS5, CERS6, CERT1, CES1, CES2, CETN2, CETN3, CFAP119, CFAP184, CFAP20, CFAP210, CFAP298,
CFAP36, CFAP410, CFAP418, CFAP52, CFAP61, CFAP68, CFAP97, CFAP97D1, CFD, CFDP1, CFL1, CFL1P1, CFL2, CFLAR, CFLAR-AS1, CGGBP1, CGN, CGNL1, CGREF1, CGRRF1, CHAC2, CHADL, CHAF1A, CHAF1B, CHAMP1,
CHCHD1, CHCHD10, CHCHD2, CHCHD4, CHCHD5, CHCHD6, CHCHD7, CHD1L, CHD2, CHD4, CHD6, CHD7, CHD8, CHD9, CHDH, CHEK1, CHEK2, CHERP, CHIC2, CHKA, CHKB, CHKB-CPT1B, CHLSN, CHM, CHMP1A,
CHMP1B, CHMP2A, CHMP3, CHMP4A, CHMP4B, CHMP4C, CHMP5, CHMP6, CHN2, CHORDC1, CHP2, CHPF, CHPF2, CHPT1, CHRAC1, CHRD, CHRM1, CHRNA5, CHRNB1, CHST10, CHST12, CHST13, CHST14, CHST15, CHST3,
CHSY1, CHTF18, CHTF8, CHTOP, CHUK, CIAO1, CIAO2A, CIAO2B, CIAO3, CIAPIN1, CIB1, CIB2, CIC, CIDEC, CIDECP1, CILK1, CIMAP1B, CIMIP5, CIMIP6, CINP, CIP2A, CIPC, CIRBP, CIRBP-AS1, CIRSR,
CISD1, CISD2, CISD3, CISH, CIT, CITED2, CITED4, CKAP2L, CKAP4, CKAP5, CKB, CKLF, CKLF-CMTM1, CKS1B, CKS2, CLASP1, CLASP2, CLASRP, CLBA1, CLCC1, CLCF1, CLCN2, CLCN3, CLCN5, CLCN6,
CLCN7, CLDN1, CLDN12, CLDN14, CLDN15, CLDN19, CLDN23, CLDN4, CLDN7, CLDND1, CLDND2, CLEC11A, CLEC16A, CLEC4M, CLGN, CLHC1, CLIC2, CLIC4, CLINT1, CLIP1, CLIP2, CLK1, CLK2, CLK4, CLN5,
CLN6, CLN8, CLNS1A, CLOCK, CLP1, CLPB, CLPP, CLPTM1L, CLPX, CLSPN, CLSTN1, CLSTN3, CLTA, CLTB, CLTC, CLTCL1, CLU, CLUH, CLUHP3, CLYBL, CMAS, CMC1, CMC2, CMC4, CMIP,
CMKLR1, CMPK1, CMPK2, CMTM3, CMTM6, CMTM7, CMTM8, CMTR1, CMTR2, CNBP, CNDP2, CNEP1R1, CNIH1, CNIH2, CNKSR3, CNN2, CNN3, CNNM2, CNNM3, CNNM4, CNOT1, CNOT10, CNOT11, CNOT12, CNOT2,
CNOT3, CNOT4, CNOT6, CNOT6L, CNOT7, CNOT8, CNOT9, CNP, CNPPD1, CNPY2, CNPY3, CNPY4, CNST, CNTD1, CNTROB, COA1, COA3, COA4, COA5, COA6, COA7, COA8, COASY, COBL, COBLL1,
COCH, COG1, COG2, COG4, COG5, COG6, COG7, COG8, COIL, COL16A1, COL18A1-AS1, COL27A1, COL2A1, COL6A4P1, COL9A2, COL9A3, COLGALT1, COLGALT2, COMMD1, COMMD10, COMMD2, COMMD3, COMMD3-BMI1, COMMD4, COMMD5,
COMMD6, COMMD7, COMMD8, COMT, COP1, COPA, COPB1, COPB2, COPE, COPG1, COPG2, COPS2, COPS3, COPS4, COPS5, COPS6, COPS7A, COPS7B, COPS8, COPS9, COPZ1, COQ10A, COQ10B, COQ2, COQ3,
COQ4, COQ5, COQ6, COQ7, COQ8A, COQ8B, COQ9, CORO1A, CORO1B, CORO1C, CORO2A, COTL1, COX10, COX11, COX14, COX15, COX16, COX18, COX19, COX20, COX4I1, COX5A, COX5B, COX6A1, COX6B1,
COX6C, COX7A2, COX7A2L, COX7C, COX8A, COXFA4, CP, CPAP, CPB2, CPD, CPE, CPEB2, CPEB3, CPEB4, CPLANE1, CPLANE2, CPLX2, CPN2, CPNE1, CPNE2, CPNE3, CPOX, CPPED1, CPQ, CPS1,
CPSF1, CPSF2, CPSF3, CPSF4, CPSF4L, CPSF6, CPSF7, CPT2, CPTP, CPXM1, CR1L, CRACR2B, CRADD, CRAMP1, CRAT, CRBN, CRCP, CREB1, CREB3, CREB3L4, CREBBP, CREBL2, CREBRF, CREBZF, CREG1,
CRELD1, CRELD2, CREM, CRIM1, CRIP1, CRIPT, CRISPLD2, CRK, CRKL, CRLF1, CRLF3, CRLS1, CRNDE, CROT, CRPPA, CRTAP, CRTC1, CRTC2, CRTC3, CRY1, CRY2, CRYAB, CRYBB2P1, CRYL1, CRYM,
CRYZ, CRYZL1, CS, CSAD, CSDE1, CSE1L, CSF3, CSF3R, CSGALNACT2, CSK, CSKMT, CSNK1A1, CSNK1D, CSNK1E, CSNK1G1, CSNK1G2, CSNK1G3, CSNK2A1, CSPP1, CSRNP1, CSRNP2, CSRP2, CST3, CSTB, CSTF1,
CSTF2T, CSTF3, CSTPP1, CTBP1, CTBP1-DT, CTBS, CTC1, CTCF, CTCFL, CTDNEP1, CTDP1, CTDSP1, CTDSP2, CTDSPL, CTDSPL2, CTF1, CTH, CTIF, CTNNA1, CTNNA2, CTNNAL1, CTNNB1, CTNNBIP1, CTNNBL1, CTNS,
CTPS1, CTPS2, CTR9, CTSA, CTSB, CTSC, CTSD, CTSH, CTSL, CTSV, CTTN, CTTNBP2NL, CTU1, CTU2, CTXN1, CUEDC1, CUL1, CUL2, CUL3, CUL4A, CUL5, CUL7, CUL9, CUTA, CUTC,
CUX1, CWC15, CWC22, CWC25, CWC27, CX3CL1, CXADR, CXCL16, CXCL2, CXCL3, CXXC1, CXXC1P1, CXXC5, CYB561, CYB561A3, CYB561D1, CYB561D2, CYB5A, CYB5B, CYB5D1, CYB5D2, CYB5R1, CYB5R3, CYB5R4, CYB5R5,
CYBA, CYBC1, CYC1, CYCS, CYLD, CYP1A1, CYP20A1, CYP24A1, CYP26A1, CYP27A1, CYP27B1, CYP2D6, CYP2J2, CYP2U1, CYP2W1, CYP3A43, CYP3A5, CYP4F12, CYP4F2, CYP4F3, CYP4V2, CYP51A1, CYP8B1, CYREN, CYRIB,
CYSRT1, CYSTM1, CYTH1, CYTH2, CYTH3, CYTOR, CZIB, D2HGDH, DAAM1, DAB2, DAD1, DAG1, DAGLB, DALRD3, DANCR, DAP, DAP3, DAPK3, DARS1, DARS2, DAZAP1, DAZAP2, DBF4, DBI, DBIL5P,
DBN1, DBNDD1, DBNL, DBP, DBR1, DBT, DCAF1, DCAF10, DCAF11, DCAF12, DCAF13, DCAF15, DCAF16, DCAF17, DCAF4, DCAF5, DCAF6, DCAF7, DCAF8, DCAKD, DCBLD1, DCBLD2, DCDC1, DCK, DCLRE1A,
DCLRE1B, DCLRE1C, DCP1A, DCP1B, DCPH1, DCPS, DCTD, DCTN1, DCTN4, DCTN5, DCTN6, DCTPP1, DCUN1D1, DCUN1D2, DCUN1D3, DCUN1D4, DCUN1D5, DCXR, DDAH2, DDB1, DDB2, DDHD1, DDHD2, DDI2, DDIAS,
DDIT3, DDIT4, DDN, DDOST, DDRGK1, DDX1, DDX10, DDX11, DDX11L2, DDX12P, DDX17, DDX18, DDX19A, DDX19B, DDX20, DDX21, DDX23, DDX24, DDX27, DDX28, DDX31, DDX39A, DDX39B, DDX3X, DDX41,
DDX42, DDX46, DDX49, DDX5, DDX50, DDX51, DDX52, DDX54, DDX55, DDX56, DDX59, DDX6, DEAF1, DECR1, DECR2, DEDD, DEDD2, DEF6, DEF8, DEFB1, DEGS1, DEK, DELE1, DEMA1, DENND10,
DENND10P1, DENND1A, DENND1B, DENND2B, DENND3, DENND4A, DENND4B, DENND5A, DENND5B, DENND6A, DENND6B, DENR, DEPDC1B, DEPDC4, DEPDC5, DEPDC7, DEPP1, DERA, DERL1, DERL2, DESI1, DESI2, DET1, DEXI, DFFA,
DFFB, DGAT1, DGAT2, DGCR2, DGCR6, DGCR6L, DGCR8, DGKE, DGKI, DGLUCY, DGUOK, DHCR24, DHCR7, DHDDS, DHFR, DHFR2, DHODH, DHPS, DHRS1, DHRS11, DHRS12, DHRS13, DHRS2, DHRS3, DHRS4,
DHRS4-AS1, DHRS4L1, DHRS4L2, DHRS7, DHRS7B, DHRSX, DHTKD1, DHX15, DHX29, DHX30, DHX33, DHX34, DHX35, DHX36, DHX37, DHX38, DHX40, DHX57, DHX58, DHX8, DHX9, DIABLO, DIAPH1, DIAPH3, DICER1,
DICER1-AS1, DIDO1, DIMT1, DIO1, DIP2A, DIP2C-AS1, DIPK1A, DIPK2A, DIS3, DIS3L, DIS3L2, DISC1, DISP1, DIXDC1, DKC1, DKK1, DKKL1, DLAT, DLD, DLEU1, DLEU2, DLG1, DLG2, DLG4, DLG5,
DLGAP5, DLK2, DLL4, DLST, DLX1, DLX4, DLX6, DMAC2, DMAC2L, DMAP1, DMBX1, DMGDH, DMTF1, DMTN, DMWD, DMXL1, DMXL2, DNA2, DNAAF1, DNAAF10, DNAAF11, DNAAF19, DNAAF2, DNAAF5, DNAAF8,
DNAAF9, DNAH14, DNAH3, DNAI1, DNAI4, DNAI7, DNAJA1, DNAJA2, DNAJA3, DNAJB1, DNAJB11, DNAJB12, DNAJB14, DNAJB2, DNAJB3P, DNAJB4, DNAJB9, DNAJC1, DNAJC10, DNAJC11, DNAJC13, DNAJC14, DNAJC16, DNAJC17, DNAJC18,
DNAJC19, DNAJC2, DNAJC21, DNAJC22, DNAJC24, DNAJC25, DNAJC25-GNG10, DNAJC27, DNAJC27-AS1, DNAJC28, DNAJC3, DNAJC30, DNAJC4, DNAJC5, DNAJC7, DNAJC8, DNAJC9, DNAJC9-AS1, DNASE1, DNASE1L1, DNLZ, DNM1L, DNM2, DNMBP, DNMT1,
DNMT3A, DNMT3B, DNPEP, DNPH1, DNTTIP1, DNTTIP2, DOC2B, DOCK11, DOCK4, DOCK5, DOCK7, DOK4, DOLK, DOLPP1, DONSON, DOP1A, DORIP1, DOT1L, DPAGT1, DPCD, DPEP2, DPF2, DPH1, DPH3, DPH5,
DPH6, DPH7, DPM1, DPM2, DPM3, DPP3, DPP4, DPP8, DPP9, DPY19L1, DPY19L2P3, DPY19L3, DPY19L4, DPY30, DPYD, DQX1, DR1, DRAM1, DRAM2, DRAP1, DRC10, DRC3, DRC4, DRC8, DRC9,
DRG1, DRG2, DROSHA, DSC2, DSCC1, DSE, DSG2, DSN1, DSP, DSTN, DSTYK, DTD1, DTD2, DTL, DTNB, DTNBP1, DTWD1, DTX2, DTX3L, DTX4, DTYMK, DUS1L, DUS2, DUS3L, DUS4L,
DUSP1, DUSP10, DUSP11, DUSP12, DUSP14, DUSP16, DUSP19, DUSP21, DUSP22, DUSP28, DUSP3, DUSP6, DUSP7, DUSP8, DUSP9, DUT, DVL1, DVL2, DVL3, DXO, DYM, DYNC1H1, DYNC1I2, DYNC1LI1, DYNC1LI2,
DYNC2I1, DYNC2I2, DYNLL1, DYNLL2, DYNLRB1, DYNLT1, DYNLT2, DYNLT2B, DYNLT4, DYRK1A, DYRK1B, DYRK2, DYRK3, DYSF, DZANK1, DZIP1, DZIP3, E2F1, E2F2, E2F3, E2F4, E2F5, E2F6, E2F8, E4F1,
EAF1, EAF2, EAPP, EARS2, EBAG9, EBF4, EBP, EBPL, ECD, ECE1, ECE2, ECH1, ECHDC1, ECHDC2, ECHS1, ECI1, ECI2, ECPAS, ECSIT, EDA, EDC3, EDC4, EDEM1, EDEM2, EDEM3,
EDF1, EDRF1, EEA1, EED, EEF1A1, EEF1AKMT1, EEF1AKMT2, EEF1AKMT3, EEF1B2, EEF1D, EEF1E1, EEF1E1-BLOC1S5, EEF1G, EEF2, EEF2K, EEF2KMT, EEFSEC, EEIG1, EEPD1, EFCAB11, EFCAB12, EFCAB13, EFCAB14, EFCAB7, EFEMP2,
EFHC1, EFHC2, EFHD2, EFL1, EFNA1, EFNA2, EFNA4, EFNB1, EFR3A, EFR3B, EFTUD2, EGFL7, EGLN2, EGLN3, EGR1, EHBP1L1, EHD1, EHD4, EHF, EHHADH, EHMT1, EI24, EID1, EID2, EID2B,
EIF1, EIF1AD, EIF1B, EIF2A, EIF2AK1, EIF2AK2, EIF2AK3, EIF2AK4, EIF2B1, EIF2B2, EIF2B3, EIF2B4, EIF2B5, EIF2D, EIF2S1, EIF2S2, EIF2S3, EIF3A, EIF3B, EIF3D, EIF3E, EIF3F, EIF3I, EIF3J, EIF3K,
EIF3L, EIF3M, EIF4A1, EIF4A2, EIF4A3, EIF4B, EIF4E, EIF4E2, EIF4EBP1, EIF4EBP2, EIF4EBP3, EIF4ENIF1, EIF4G1, EIF4G2, EIF4G3, EIF4H, EIF5, EIF5A, EIF5B, EIF6, EIPR1, ELAC1, ELAC2, ELAVL1, ELF3,
ELK4, ELL, ELL2, ELL3, ELMO2, ELMOD2, ELMOD3, ELOA, ELOB, ELOC, ELOF1, ELOVL1, ELOVL2, ELOVL5, ELOVL6, ELP1, ELP2, ELP3, ELP4, ELP5, ELP6, EMBP1, EMC1, EMC2, EMC3,
EMC4, EMC6, EMC7, EMC8, EMC9, EMD, EME1, EME2, EMG1, EML3, EML4, EML6, EMP2, EMP3, EMSY, EMX1, ENAH, ENC1, ENDOD1, ENDOG, ENDOV, ENGASE, ENKUR, ENO1, ENO1-AS1,
ENO2, ENO3, ENOPH1, ENOSF1, ENOX2, ENPP1, ENPP3, ENSA, ENTPD2, ENTPD4, ENTPD5, ENTPD6, ENTPD7, ENTPD8, ENTR1, ENTREP3, ENY2, EOGT, EOLA1, EOLA2, EP300, EP400, EP400P1, EPAS1, EPB41,
EPB41L2, EPB41L4A-AS1, EPB41L4B, EPB41L5, EPB42, EPC1, EPC2, EPCAM, EPCIP-AS1, EPDR1, EPHA2, EPHB4, EPHX1, EPHX2, EPM2A, EPM2AIP1, EPN1, EPO, EPOP, EPOR, EPRS1, EPS15, EPS15L1, EPS8, EPS8L2,
EPS8L3, ERAL1, ERAP1, ERBB2, ERBB3, ERBIN, ERC1, ERCC1, ERCC2, ERCC3, ERCC5, ERCC6, ERCC6L2, ERCC6L2-AS1, ERCC8, ERF, ERG28, ERGIC1, ERGIC3, ERH, ERI1, ERI2, ERI3, ERICH1, ERICH6,
ERLEC1, ERLIN1, ERLN, ERMAP, ERMARD, ERMP1, ERN1, ERO1A, ERO1B, ERP29, ERP44, ERRFI1, ERV3-1, ERVK13-1, ESCO1, ESCO2, ESD, ESF1, ESPNP, ESR2, ESRP2, ESRRA, ESS2, ESYT1, ESYT2,
ETAA1, ETF1, ETFA, ETFB, ETFDH, ETFRF1, ETHE1, ETNK1, ETNK2, ETS2, ETV1, ETV2, ETV3, ETV4, ETV5, ETV6, EVA1B, EVC, EVC2, EVPL, EVPLL, EWSR1, EXD2, EXD3, EXO1
